# positive regulation of erythrocyte differentiation

Organism: Mus musculus
Source: miEAA, miRPathDB GO Biological process mature

microRNAs (12):
- mmu-miR-449c-5p
- mmu-miR-511-5p
- mmu-miR-23b-3p
- mmu-miR-135a-5p
- mmu-miR-582-5p
- mmu-miR-34a-5p
- mmu-miR-34c-5p
- mmu-miR-449a-5p
- mmu-miR-135b-5p
- mmu-miR-23a-3p
- mmu-miR-532-5p
- mmu-miR-449b
